Organism: Mus musculus (genes given as human orthologs)
Source: Harmonizome dataset MPO Gene-Phenotype Associations
Set type: phenotype
Association: gene-phenotype associations from phenotyping studies of knockout mice
Measurement: association by various assays depending on phenotype

Genes (71):
ADRA1B AFF4 AHR AKAP9 AR ARX ATXN2 BCL2L2 BCO2 BGLAP BMAL1 CDKN1A CDKN1C CGA CHST8 CXCR2 CYP19A1 DLG1 DMTF1 DNAJA1 EGR1 EMX2 FGF10 FGFR2 FKBP4
FOXP3 FSHR GAL GDF7 GHR GNRH1 GNRHR GPRC6A HOXA10 HOXA13 HOXD13 KISS1 KISS1R KMT2E LACTB2 LAMC1 LASP1 LEP LHB LHCGR LHX3 LZTS2 MARK2 NHLH2 NKX3-1
NR5A2 PAX2 PLAG1 PLAU PRL PRLR PSAP PTCH1 PTH2 RARG RLN1 SAFB SERPINE2 SRD5A2 STAR STX2 SULT1E1 TYR VGF VIP WHRN

Gene set: abnormal seminal vesicle morphology
any structural anomaly of either of the paired sac-like glandular structures situated posterolateral to the urinary bladder in the male and functioning as part of the reproductive system; each sac is pyramidal in shape and convoluted in appearance and at the anterior extremity becomes constricted into a narrow straight duct that joins the ipsilateral vas deferens to form the ejaculatory duct; seminal vesicles secrete seminal fluid and nourish and promote the movement of spermatozoa through the urethra (Mammalian Phenotype Ontology, MP_0002059)
Link: http://www.informatics.jax.org/searches/Phat.cgi?id=MP:0002059
